Organism: Homo sapiens
Source: Enrichr library PhenGenI Association 2021
Set type: genes mapped to variants associated with a trait
Resource: https://www.ncbi.nlm.nih.gov/gap/phegeni

Genes (131):
TBC1D22A, RPS3AP18, LOC101927967, ATXN1, CPS1-IT1, KICS2, SCD5, RPL21P35, DLX2, KRT23, RASGRF1, KRT18P51, TRG-GCC1-5, KRT8P25, RPL39P40, VRK2, BMP2, MTND2P31, MIR4417, PLEKHG1, CMIP, SH2D4A, MEIS1-AS2, KC6, QKI,
FOXP2, POU1F1, LOC727993, EIF2AK2, SH3PXD2A, RPL35P6, RPL32P20, KRT20, PDE4D, MIPEPP2, CDH11, PNPT1, C5orf15, KRT18P32, ABCA13, HTATIP2, NMUR1, SNX29, SPATA8, ADAMTS6, MYO18B, AJAP1, ITCH, LINC00923, GVINP1,
LAMB1, ACTR3B, DNMT3AP1, ZMIZ1-AS1, LINC00595, LINC00469, ST6GALNAC5, KIFC3, KCTD12, RPL5P15, PRICKLE1, EGF, EFHD2, DPP6, MAPK6P2, LOC101927354, U2AF1, OR7E116P, MRPS35P3, NTN4, GYPA, SORCS3, DCN, LOC101929660, PTPRT,
SLIT3, BICC1, LINC01085, NARS2, PLA2G2F, RPL17P45, EIF2S2P7, IPMK, CACNA1D, CASC20, CNGB1, FHAD1, PEBP4, ARID1B, MIR6772, CBLN2, GAPDHP21, ADAMTS16, C6orf118, SFMBT2, C12orf56, TMEM154, LMO7DN, DBX1, AGAP1,
REL-DT, MIR1289-2, KSR2, TFEB, TEK, CNN2P12, DPP10, RPS27P10, ITGA6, LINC00506, CDC14BL, DIRAS2, LINC01508, CBS, SLC2A1-DT, CHMP2B, TENM4, NDRG1, ZNF965P, SDK2, RPS14P6, UBL5P1, DIP2A, ZWINT, RPS15AP34,
LINC01619, GTSCR1, LOC101927948, PAPOLG, LINC00308, TPI1P1

Gene set: Nutritional And Metabolic Diseases
